# suture of dorsal opening

Organism: Drosophila melanogaster
Source: Gene Ontology annotations
Aspect: biological process
Evidence codes: IMP mutant phenotype

Closure of the dorsal hole. Filopodia extending from each leading edge interdigitate at the dorsal midline and appear to prime the formation of adherens junctions between the two rows of leading edge cells. Newly formed septate junctions are also used to seal the dorsal hole.

Genes annotated directly (1):
- ena (enabled): involved in, IMP PMID:17507404

Identifier: GO:0007396
Parent terms: is a embryonic morphogenesis; part of dorsal closure
